Compound: PD080885
Species: Homo sapiens
Database: Probes & Drugs

Targets (4):
- AKT1 (AKT serine/threonine kinase 1): biochemical pActivity 8.08
- PRKACA (protein kinase cAMP-activated catalytic subunit alpha): biochemical pActivity 6.43
- PRKACB (protein kinase cAMP-activated catalytic subunit beta): biochemical pActivity 6.43
- PRKACG (protein kinase cAMP-activated catalytic subunit gamma): biochemical pActivity 6.43
